Relations of Homo sapiens RNF186 in MSigDB transcription factor motif sets, through Pathway Commons

RNF186 has its expression controlled by GATA1; GATA6; HNF1A; JUN; TLX2.